Organism: Rattus norvegicus
Source: Gene Ontology annotations
Aspect: biological process
Evidence codes: ISO sequence orthology

Genes annotated directly (2):
- Wsb1 (WD repeat and SOCS box-containing 1): acts upstream of or within, ISO
- Epg5 (ectopic P-granules 5 autophagy tethering factor): acts upstream of or within, ISO

GO term: protein aggregate center assembly
The reversible aggregation of misfolded proteins and chaperones, formed to shield thermosensitive proteins from degradation until conditions allow disaggregation and refolding.
Identifier: GO:0140454
Synonyms: protein aggregate center formation; protein aggregate centre assembly
Parent terms: is a cellular component assembly
